# Vidarabine

Organism: Homo sapiens
Source: DSigDB
Evidence: approved drug, PubChem bioassay activity

Targets (3):
- TDP1 (tyrosyl-DNA phosphodiesterase 1): Potency 0.3663 uM; Potency 0.4611 uM
- GMNN (geminin DNA replication inhibitor): Potency 7.3078 uM
- DPP4 (dipeptidyl peptidase 4): IC50 0.062 uM
